positive regulation of calcitonin secretion
Rattus norvegicus, Gene Ontology annotations

Any process that activates or increases the frequency, rate or extent of calcitonin secretion.

Identifier: GO:1904364
Synonyms: up regulation of calcitonin secretion; up-regulation of calcitonin secretion; upregulation of calcitonin secretion
Parent terms: is a positive regulation of peptide hormone secretion; is a regulation of calcitonin secretion
Regulates: positively regulates calcitonin secretion
Aspect: biological process
Evidence codes: IMP mutant phenotype

Genes annotated directly (2):
- Ptger3 (prostaglandin E receptor 3): involved in, IMP PMID:11278900
- Ptger4 (prostaglandin E receptor 4): involved in, IMP PMID:11278900
